Organism: Homo sapiens
Source: DisGeNET, all sources
Class: Disease or Syndrome

Score below 0.1, mostly text-mined (9):
AMBP AFA ALB CAT F5 SERPINE1 SERPINB2 BTBD8 MIR150

Disease: Sepsis due to urinary tract infection
UMLS: C0149801
